Organism: Homo sapiens
Source: Harmonizome dataset NURSA Protein Complexes
Set type: protein complex
Association: protein-protein complex associations by identification of protein in complex recovered using IP-MS
Measurement: protein complex by immuno-precipitation followed by mass spectrometry

Genes (93):
- DSP (desmoplakin)
- EEF1A2 (eukaryotic translation elongation factor 1 alpha 2)
- EEF1G (eukaryotic translation elongation factor 1 gamma)
- TUBB4B (tubulin beta 4B class IVb)
- TOP2A (DNA topoisomerase II alpha)
- DDX21 (DExD-box helicase 21)
- NAT10 (N-acetyltransferase 10)
- TUBB (tubulin beta class I)
- DDX17 (DEAD-box helicase 17)
- CCT8 (chaperonin containing TCP1 subunit 8)
- RUVBL2 (RuvB like AAA ATPase 2)
- RBBP7 (RB binding protein 7, chromatin remodeling factor)
- EXOSC10 (exosome component 10)
- RPLP0 (ribosomal protein lateral stalk subunit P0)
- NPHP4 (nephrocystin 4)
- RPL11 (ribosomal protein L11)
- FBXO28 (F-box protein 28)
- FOSL1 (FOS like 1, AP-1 transcription factor subunit)
- MKI67 (marker of proliferation Ki-67)
- RBM28 (RNA binding motif protein 28)
- EML4 (EMAP like 4)
- WDR48 (WD repeat domain 48)
- NTHL1 (nth like DNA glycosylase 1)
- SKP1 (S-phase kinase associated protein 1)
- EIF4A2 (eukaryotic translation initiation factor 4A2)
- RPS6 (ribosomal protein S6)
- HSPA6 (heat shock protein family A (Hsp70) member 6)
- EEF1D (eukaryotic translation elongation factor 1 delta)
- TRAF2 (TNF receptor associated factor 2)
- GTF2I (general transcription factor IIi)
- HSPA2 (heat shock protein family A (Hsp70) member 2)
- ACTG2 (actin gamma 2, smooth muscle)
- INTS2 (integrator complex subunit 2)
- CUEDC2 (CUE domain containing 2)
- RUVBL1 (RuvB like AAA ATPase 1)
- UBA52 (ubiquitin A-52 residue ribosomal protein fusion product 1)
- EXOSC9 (exosome component 9)
- C12orf43 (chromosome 12 open reading frame 43)
- JUNB (JunB proto-oncogene, AP-1 transcription factor subunit)
- HSPA5 (heat shock protein family A (Hsp70) member 5)
- PTBP1 (polypyrimidine tract binding protein 1)
- HNRNPU (heterogeneous nuclear ribonucleoprotein U)
- FLNA (filamin A)
- CLIP2 (CAP-Gly domain containing linker protein 2)
- ATF7 (activating transcription factor 7)
- HSPA8 (heat shock protein family A (Hsp70) member 8)
- ARHGEF7 (Rho guanine nucleotide exchange factor 7)
- TOP2B (DNA topoisomerase II beta)
- SH3YL1 (SH3 and SYLF domain containing 1)
- RACGAP1 (Rac GTPase activating protein 1)
- PRRC2C (proline rich coiled-coil 2C)
- JUND (JunD proto-oncogene, AP-1 transcription factor subunit)
- HSP90AB1 (heat shock protein 90 alpha family class B member 1)
- LONP1 (lon peptidase 1, mitochondrial)
- PRPF19 (pre-mRNA processing factor 19)
- KIF23 (kinesin family member 23)
- SART3 (spliceosome associated factor 3, U4/U6 recycling protein)
- NUMA1 (nuclear mitotic apparatus protein 1)
- HSPB1 (heat shock protein family B (small) member 1)
- LMNA (lamin A/C)
- BORCS6 (BLOC-1 related complex subunit 6)
- HRNR (hornerin)
- RBM39 (RNA binding motif protein 39)
- NUCLEOLIN (nucleolin multifunctional protein)
- SHCBP1 (SHC binding and spindle associated 1)
- RPL15 (ribosomal protein L15)
- FOSL2 (FOS like 2, AP-1 transcription factor subunit)
- PRKG2 (protein kinase cGMP-dependent 2)
- TFIP11 (tuftelin interacting protein 11)
- TIGD1 (tigger transposable element derived 1)
- TUBB2A (tubulin beta 2A class IIa)
- PBRM1 (polybromo 1)
- RPLP2 (ribosomal protein lateral stalk subunit P2)
- SOCS4 (suppressor of cytokine signaling 4)
- TUBA3E (tubulin alpha 3e)
- RPS8 (ribosomal protein S8)
- LRIG1 (leucine rich repeats and immunoglobulin like domains 1)
- TUBB6 (tubulin beta 6 class V)
- HSPA1B (heat shock protein family A (Hsp70) member 1B)
- RPS4Y2 (ribosomal protein S4 Y-linked 2)
- PCMT1 (protein-L-isoaspartate (D-aspartate) O-methyltransferase)
- FCHO1 (FCH and mu domain containing endocytic adaptor 1)
- RPS3 (ribosomal protein S3)
- UBR5 (ubiquitin protein ligase E3 component n-recognin 5)
- C4B (complement C4B (Chido/Rodgers blood group))
- ACTG1 (actin gamma 1)
- MORC3 (MORC family CW-type zinc finger 3)
- RPL7 (ribosomal protein L7)
- RPS18 (ribosomal protein S18)
- RAD18 (RAD18 E3 ubiquitin protein ligase)
- GIT1 (GIT ArfGAP 1)
- H2BC10 (H2B clustered histone 10)
- EXTL3 (exostosin like glycosyltransferase 3)

Gene set: BL6507 (FBXO28)
